Organism: Homo sapiens
Source: Rat Genome Database Pathway Ontology annotations
Evidence codes: EXP inferred from experiment

Genes annotated directly: EXP from SMPDB (22):
ACAT2, CYP51A1, DHCR24, EBP, FDFT1, FDPS, GGPS1, HMGCR, HMGCS1, HSD17B7, IDI1, LIPA, LSS, MSMO1, MVD, MVK, NSDHL, PMVK, SC5D, SOAT1, SQLE, TM7SF2

Pathway: Smith-Lemli-Opitz Syndrome pathway
An autosomal recessive disorder due to altered cholesterol metabolism.
Identifier: PW:0001650
Synonyms: Rutledge lethal multiple congenital anomaly syndrome pathway; Smith-Opitz-Inborn syndrome pathway
Parent terms: is a inborn error of lipid metabolism pathway; is a inborn error of steroid metabolism pathway
